Phenotype: polar follicle cell
Species: Drosophila melanogaster
Database: FlyBase phenotype annotations (phenotypic class, or the anatomical structure affected)
Description: Follicle cell at the anterior or posterior pole of the egg chamber. Initially they are found in clusters of 3-8 per pole, then excess cells undergo apoptosis during stages 2-5, leaving 2 per cluster.
Identifier: FBbt:00004907
Synonyms: polar cell
Parent terms: is a follicle cell

Genes whose perturbation gives this phenotype (26):
- Acf (ATP-dependent chromatin assembly factor large subunit): Acf<1> PMID:26851213
- arx (asterix): arx<GS12962> PMID:23913921
- Axn (Axin): Axn<1511> (somatic clone) PMID:29093440; Axn<S044230> (somatic clone, increased number) PMID:29093440
- cos (costa): cos<52B7> (ectopic, somatic clone) PMID:10101121; cos<unspecified> (ectopic, somatic clone) PMID:10101121
- Cul5 (Cullin 5): Cul5<EY21463> PMID:20140218
- Delta (delta): Delta<M> PMID:14536057
- emc (extra macrochaetae): emc<unspecified> (somatic clone) PMID:15539491; emc<1> (somatic clone) PMID:15539491
- eya (eyes absent): eya<E11> (ectopic, somatic clone) PMID:12403709; eya<D1> (ectopic, somatic clone) PMID:12403709; eya<unspecified> (ectopic, somatic clone) PMID:15944190
- fng (fringe): fng<13> (somatic clone) PMID:12399305; fng<13> (cell autonomous, somatic clone) PMID:11493544
- fu (fused): fu<52> PMID:12163413; fu<52> PMID:12538526
- fz (frizzled): fz<15> (somatic clone) PMID:17652348
- glob1 (globin 1): glob1<KG06649> PMID:27503269
- hh (hedgehog): hh<hs.PI> PMID:8620839; hh<hs.PI> (ectopic) PMID:11688569; hh<αTub84B.PB> (ectopic) PMID:9927465
- Lar (Leukocyte-antigen-related-like): Lar<bola1> (ectopic) PMID:11688569; Lar<bola2> (ectopic) PMID:11688569; Lar<bola1> PMID:11688569; 1 more
- Lint-O (L(3)mbt interactor in ovarian somatic cells): Lint-O<KO> (ectopic) PMID:35993198
- N (Notch): N<55e11> (cell autonomous, somatic clone) PMID:11493544; N<55e11> PMID:14536057; N<55e11> (somatic clone) PMID:29093440; 3 more
- ph-p (polyhomeotic proximal): ph-p<lac> (ectopic) PMID:14993188
- pigs (pickled eggs): pigs<1> (increased number) PMID:20150280
- Pka-C1 (Protein kinase, cAMP-dependent, catalytic subunit 1): Pka-C1<H2> (ectopic, somatic clone) PMID:12403709; Pka-C1<H2> (ectopic, somatic clone) PMID:10769240
- Ppcs (Phosphopantothenoylcysteine synthetase): Ppcs<1> (ectopic)
- ptc (patched): ptc<S2> (somatic clone) PMID:29093440; ptc<S2> (ectopic, somatic clone) PMID:10769240; ptc<unspecified> (somatic clone, increased number) PMID:12403709
- Sec5 (Secretory 5): Sec5<E10> (germline clone) PMID:14681190
- slbo (slow border cells): slbo<unspecified> PMID:10631178
- spoon (spoonbill): spoon<1> (somatic clone) PMID:17492752
- Stat92E (Signal-transducer and activator of transcription protein at 92E): Stat92E<j6C8> PMID:14536057
- upd1 (unpaired 1): upd1<hs.PM> PMID:11830571
